# sardh

Organism: Homo sapiens
Source: Harmonizome dataset GeneRIF Biological Term Annotations
Set type: biological term
Association: gene-biological term associations from literature-supported statements describing functions of genes
Measurement: association by literature curation

sarcosine dehydrogenase. This gene encodes an enzyme localized to the mitochondrial matrix which catalyzes the oxidative demethylation of sarcosine. This enzyme is distinct from another mitochondrial matrix enzyme, dimethylglycine dehydrogenase, which catalyzes a reaction resulting in the formation of sarcosine. Mutations in this gene are associated with sarcosinemia. Alternatively spliced transcript variants have been described. [provided by RefSeq, Oct 2008] (NCBI Entrez Gene Database, 1757)

Genes (2):
- SARDH (sarcosine dehydrogenase)
- TMEFF2 (transmembrane protein with EGF like and two follistatin like domains 2)
